Factor: lin-11 (Protein lin-11)
Species: Caenorhabditis elegans
Database: GTRD 18.06
Method: at least one ChIP-seq meta-cluster of the factor in the promoter, -1000 to +100 bp from the transcription start site

Bound genes (1210):
Y39E4B.6 rpsa-1 nbet-1 rpl-12 mrps-28 pdi-3 sop-2 rpa-2 C27A2.10 ahcy-1 Y69A2AR.41 glit-1 maa-1 sop-3 par-5 F22F1.t6 B0361.13 ZK643.9 acdh-3 C14A11.5 mrpl-49 F54C9.16 swp-1 Y55F3AR.2 bet-2
rpl-39 daf-31 mir-5549 R107.5 21ur-14806 ubq-2 rps-9 21ur-496 Y67H2A.2 mog-4 K09G1.1 R10D12.13 rbg-3 npp-10 htz-1 T02C12.7 hex-3 C38C6.t1 idhg-1 mtcu-2 tag-340 cept-2 rpl-5 ire-1 cct-1
mdt-19 clu-1 B0222.1 hpr-17 glb-25 pro-3 ecps-1 rpl-35 rpl-17 rpn-7 sgt-1 T21B4.19 eif-3.E ndub-6 ile-2 C10C6.8 Y41C4A.11 C52E4.8 T26E3.4 jmjd-4 T04C10.8 K12H6.12 F09E5.9 K08F4.3 rps-5
C23H4.11 alh-9 hinf-1 21ur-12294 wdr-20 mdt-22 sqd-1 C03H5.3 eif-3.B din-1 21ur-6577 C28G1.t1 Y38F2AR.14 attf-3 csc-1 lin-9 Y24D9A.10 T22C1.12 fust-1 W09D6.t1 ZK20.8 R04E5.9 T22A3.t1 rpl-19 D2021.6
mcm-3AP Y71G12B.44 C09H10.11 M117.11 Y26E6A.2 dhhc-9 Y69A2AR.t2 nhl-2 F54C9.12 cmk-1 srh-16 ZK816.8 C15C6.5 rps-11 F48A11.4 F46H6.11 znf-207 ZK287.12 C28G1.2 icd-2 F28H6.9 ncam-1 kbp-4 Y74C9A.6 cox-4
ent-1 fbxc-23 fkb-2 imph-1 clh-5 sri-5 21ur-4521 21ur-436 ZK678.t1 chk-1 F22F1.2 Y48A6B.3 mir-54 kin-29 C37H5.5 spdl-1 acl-3 Y62E10A.20 knl-1 C33G3.t2 K09A11.t1 21ur-13227 pri-2 srrt-1 lem-2
fubl-1 ash-2 bath-42 dyf-11 gen-1 C14B9.15 C18B2.4 wee-1.3 rps-7 ndua-8 C30E1.9 W03F8.4 K11H12.12 R10E11.10 paqr-2 DL2.2 set-2 unc-32 rsl-24D1 Y39B6A.43 C15F1.15 npp-8 F21F3.7 C16C10.4 ify-1
rpl-18A eelo-2 C15C6.t1 sls-2.2 D1046.t1 drap-1 atln-1 lntl-1 F54D5.18 alg-5 dylt-2 F44E5.5 cls-2 C37C3.2 C02F4.11 lin-54 21ur-2941 F40B5.2 ints-4 ZK809.11 D1007.22 nmat-2 clsp-1 C03A3.1 rde-10
Y41C4A.23 T06G6.5 ZK809.5 math-33 ent-2 sup-6 scc-1 C26C6.13 F42A10.t1 ddx-15 met-1 T10B5.3 drr-2 bop-1 T14F9.13 W03G11.7 ssb-1 Y54G11A.17 rpl-24 C29F7.t2 21ur-10927 aps-2 rpl-4 gpap-1 rab-3
nipi-3 ZK1321.4 mrps-35 sbt-1 mlcd-1 hum-5 nhr-6 ima-2 F56F3.11 lelo-4 nlp-76 nduv-3 dpy-30 F44E5.4 C51F7.3 fbxb-85 F46G11.19 W02C12.2 C04A11.t1 Y48B6A.21 K02B9.9 T28F4.1 sre-23 R11B5.12 T07F12.2
F36A2.9 mask-1 rpl-41.2 Y75B8A.18 cox-5B set-4 Y15E3A.8 R04D3.t3 eef-1A.2 him-17 scpl-3 rund-1 T04C10.9 Y37E3.29 teg-1 mut-15 B0034.8 T19E7.26 Y37E11AM.2 C24G6.12 Y48G8AL.18 prp-40 dnj-19 lpd-7 Y71H2AM.20
tmem-107 unc-36 spc-1 myrf-1 hgrs-1 cebp-2 gsox-1 hpo-18 21ur-8666 T28B4.t1 klp-18 tag-294 21ur-15436 F32E10.10 rad-51 farl-11 rps-15A T02C12.6 ifta-1 tim-1 fdx-2 pqbp-1.2 znf-474 ZK484.10 C28G1.9
F26E4.16 serp-1.1 T04F8.2 rpl-14 gcn-2 21ur-5110 rilp-1 hsp-60 mir-90 Y87G2A.18 T22A3.11 ekl-4 madf-2 W01D2.8 Y34D9A.8 Y54G11A.2 21ur-7536 sna-3 lsm-1 plrg-1 nsf-1 wapl-1 M01F1.9 sas-5 zip-4
btbd-10 hst-6 dad-1 eef-1A.1 dld-1 snt-4 T04C10.7 phip-1 nspc-17 srpr-3 gex-3 F38E11.10 egl-30 dot-1.1 Y39G10AR.24 rsr-1 mig-5 cyc-2.1 eef-2 C08B6.8 spe-48 sls-2.4 H18N23.2 ubc-9 dpsm-1
sco-1 Y105C5A.1275 mir-354 set-26 F09E5.18 gpa-7 W08G11.6 snpc-1.1 ech-2 Y73F8A.5 cox-14 T27F2.6 hsr-9 hmgs-1 R144.16 rpl-23 spk-1 unc-16 ced-9 F20D12.12 mdt-9 F02D10.14 T23F11.10 zfp-3 trap-1
epg-7 C23H4.10 hrpk-1 gclm-1 aco-2 R11B5.t1 tba-2 F09E10.10 C33A12.4 tag-123 F57B10.17 fkh-8 ptpn-22 spat-2 F40F8.1 F54F2.13 K04B12.8 dpy-23 F33C8.7 twk-5 F19B6.1 C26F1.3 misc-1 C54H2.10 Y41D4B.4
ppm-1.H F12D9.t2 F48G7.10 F54E4.3 T01C8.9 ant-1.1 atp-1 T27A3.12 pqn-51 san-1 R11B5.11 M01H9.6 dnc-1 T19F4.6 tag-280 M04B2.11 ubc-12 cct-6 lin-15B F27C1.2 C26F1.14 Y75B8A.31 apa-2 cbp-1 C07D8.6
bltp-3B sec-61.A rte-1 Y39A1A.2 rps-20 F32D8.13 F29C4.t1 ugt-18 T24H10.1 mtss-1 pfd-1 klp-13 C33C12.1 C17C3.22 plk-1 D1046.6 ubql-1 lhgd-1 Y82E9BR.t1 par-2 rpn-11 C51E3.12 cab-1 Y65B4BR.10 C27H5.9
W01D2.9 cct-7 K04B12.2 cnnm-2 rps-28 rde-4 pcmd-1 T26C11.t1 Y48G8AL.17 Y17D7B.10 C37A2.8 ndub-8 T21B4.t1 chmp-7 ZC328.5 Y82E9BR.3 nucl-1 F46B6.17 ZK265.10 C14F5.11 C05D2.12 T23F6.3 vps-60 mir-55 scc-2
rps-3 C04C11.8 W02G9.8 R148.3 K08E7.11 R05F9.14 Y53F4B.19 H04D03.5 pph-4.1 hach-1 pals-31 T10E9.8 algn-6 ccd-5 his-67 frg-1 rps-8 21ur-13616 dnj-14 C27A2.t1 jmjd-1.2 K02D10.8 Y77E11A.7 smrd-1 nduf-7
F27C1.16 F40F9.14 nphp-1 dhhc-7 C18A11.13 Y73C8C.10 rpl-36 dnsn-1 K07A1.t1 ska-3 R01H5.t1 mir-353 M03C11.3 sls-2.8 C37H5.16 C09H10.5 hat-1 C04G6.12 T19B4.8 F33A8.11 ncs-2 K02F2.11 ZK994.t2 rps-25 21ur-13751
exp-2 mrps-21 C37C3.16 aka-1 mfsd-6 R151.11 ajm-1 Y71G12B.37 smc-4 F10E9.3 K08D12.3 puf-9 col-38 W01D2.3 Y39G10AR.26 ins-39 rfc-4 rbg-2 Y94H6A.3 rpl-34 lit-1 smu-1 T06C12.16 F17E5.2 ZK484.9
W06B11.7 K07C10.5 dlst-1 rpl-11.2 C37C3.9 K07H8.14 rbf-1 jtr-1 F53G12.12 F37F2.4 F42A10.t2 rpl-36A eif-3.C asd-1 ntl-11 F54E7.11 brc-1 atad-3 eif-2D meic-1 spds-1 T28D9.1 F55A11.10 C05G6.t1 nosr-1
W03A5.2 snr-4 rpl-6 apt-9 ZK970.11 F09E5.11 rpl-9 ears-2 adr-1 D1046.11 cdk-11.2 rpr-1 ints-1 scpr-1 F44E7.17 ndub-3 F59C12.7 ufd-3 E02D9.1 picd-1 C09E7.7 sdha-1 E04F6.6 ZK994.7 Y57E12AL.6
Y53F4B.48 gmn-1 rps-17 pbs-1 T24B8.7 H36N01.4 B0034.15 F10G8.12 rps-18 F21C10.3 cox-6B elt-6 F46G11.t1 C24G6.10 D2021.5 linc-73 C51F7.4 supr-1 ctf-4 rtfo-1 rps-19 B0334.12 cap-2 R01H5.2 larp-1
F23A7.t1 dnj-28 imp-2 Y71F9AL.21 gsp-2 T27E9.2 21ur-12272 ppm-1.G F58G1.11 erfa-3 Y87G2A.1 ndub-5 elof-1 tbc-14 tre-1 Y38F2AR.16 cogc-2 Y45G12B.2 Y59E9AL.36 wdr-23 lpd-2 cids-2 W01G7.4 col-42 linc-2
F56F3.10 B0511.17 sls-2.1 rps-12 pcf-11 rps-27A 21ur-12279 F53F10.7 B0041.8 imb-3 atx-2 mep-1 C14F11.14 cpsf-1 szy-20 C53C7.t1 pdtf-1 T03F7.8 D1007.20 mir-56 W02F12.11 ccar-1 pola-1 vha-12 Y57E12AL.1
rpl-18 epn-1 nuo-1 tent-5 cert-1 mstr-1 T02E1.9 krr-1 F38A5.2 T02E1.2 T27A8.8 set-16 C18D11.3 arrd-4 T14F9.t1 sucl-1 C09H10.13 B0041.9 ima-1 ztf-7 Y32H12A.8 T10B5.13 B0491.9 pkc-1 rab-18
T19F4.4 C52E4.14 T03G6.t1 F20D12.10 F35G12.7 C18H7.16 Y82E9BR.27 ptl-1 gtsf-1 ndk-1 cyn-4 knl-3 pdi-6 Y47D3A.1 tos-1 Y39B6A.13 uncp-18 T19B4.9 Y37E3.20 F22F1.6 suds-3 fau-1 ubc-6 F16B12.6 ZK816.9
R13A5.16 cpf-2 F08G2.13 set-21 F59C6.15 Y81G3A.1 C05D2.13 F56C3.t1 W02D9.2 lin-11 hsp-3 mpz-5 nep-26 cdk-7 H06I04.9 F29C4.12 his-37 M117.12 rrf-2 LLC1.120 K01G5.10 pdhk-2 ifet-1 atp-3 T24B8.12
C37H5.15 F59C12.t2 21ur-9634 F38G1.t2 Y46G5A.18 K08E7.12 cnnm-1 ucr-2.2 F47F6.13 tat-6 Y37F4.15 rbd-1 rps-24 K11C4.6 T24B8.22 eef-1B.2 C46C2.8 H09I01.2 clpp-1 W02B3.3 rsp-6 pbs-3 F47E1.t1 mrpr-1 T06G6.4
rab-5 F42A10.12 Y22D7AL.10 C18B12.4 F22G12.t1 21ur-5989 ZK682.7 F46B6.15 H41C03.3 rabx-5 sup-24 Y75B8A.19 mcrs-1 F49C12.9 aps-3 spgt-1 Y49F6B.2 acs-4 T10E9.2 srpr-2.2 21ur-3995 K11H12.8 mrpl-28 figl-1 B0523.6
W03C9.9 F32D8.17 K05C4.2 pab-1 R151.12 B0495.9 eel-1 rpl-7 pus-1 cnk-1 lbp-4 taf-11.1 atp-2 tctn-1 T03F7.14 atg-18 F52H2.10 rpl-29 K06A5.3 fbxb-58 gldi-8 Y75B8A.23 nrde-2 sec-16A.2 F08G2.5
F32A11.1 W06B11.9 F44A2.13 T21B4.18 rpl-35A ccdc-12 gpc-2 sup-5 wwp-1 C18E9.5 ccdc-47 C33G3.12 VF15C11L.2 uggt-1 uev-1 cwc-15 Y73F8A.1165 gst-27 slmp-1 rsp-3 hsp-90 T28B4.14 C34D10.1 T25C12.7 vps-4
dlk-1 malt-1 rab-7 mev-1 rps-15 asb-2 F54D5.9 cct-8 dagl-2 B0228.7 F59C6.19 21ur-3824 daf-16 AH9.7 T13C5.6 rps-4 rcat-1 21ur-13651 rgef-1 Y69A2AR.39 C53C7.t2 K08F11.7 ddp-1 W03G11.t1 gcn-1
mcm-7 akir-1 pde-12 F25B4.4 F54C9.14 lias-1 F22F1.9 oaz-1 C03A3.2 gmps-1 apb-1 H36N01.1 F19C7.8 C34F6.9 Y39B6A.74 F01G4.6 linc-78 Y43B11AR.7 sec-15 dnj-11 rga-8 F58A3.6 rps-26 vig-1 nkb-3
ZC8.6 ubq-1 rbc-2 rps-10 21ur-9319 R04F11.5 fib-1 F35D2.16 M04B2.12 dhhc-14 F52H2.1 Y106G6D.5 otub-2 rab-14 srpa-68 F02E9.5 swsn-7 tag-281 trap-3 tap-1 rbm-3.2 K12H4.5 ceh-38 manf-1 T10B9.12
pde-4 nmad-1 mppb-1 rsp-8 H14E04.2 ubc-7 F44E7.4 cyk-3 prp-8 ufd-2 emb-1 C26F1.13 sftd-3 mir-2214 F44E5.16 F54E7.10 K04F10.7 iff-2 wrt-3 abcf-2 ubxn-6 F28D1.13 ucr-1 vha-13 T27A3.9
F47E1.13 F54C9.17 F17H10.8 dvc-1 polh-1 ints-5 sec-62 F55A11.11 lin-7 F59C6.18 rpl-13 tasp-1 mcm-10 F26F4.14 nhr-47 M01H9.3 npr-23 Y39G8B.2 rpl-3 aqp-9 C02F5.10 F21D5.7 Y37B11A.3 col-71 T28D9.11
C08F8.13 C34C12.2 nac-3 dpm-3 penr-1 R04F11.2 F54E4.5 rps-27 pir-2 nfya-1 fipr-17 eef-1B.1 taf-4 K07C10.t1 Y82E9BR.30 B0393.12 rps-14 Y24D9A.9 hsp-6 usp-4 top-2 stt-3 mig-22 F13D12.11 piit-1
F46B6.9 crh-1 hrpf-1 C24H12.4 F11A10.6 egg-5 unc-70 ubr-4 F20G2.6 T26G10.1 pdi-2 F17H10.t1 rab-11.1 lsm-7 F36A2.7 rpl-21 C47E8.4 tag-180 ZK484.11 prp-19 T26A8.6 pghm-1 C03H5.5 Y41C4A.9 bra-1
K10D2.5 tiar-1 pdl-1 B0348.10 egl-21 him-19 B0432.10 ZK20.9 swsn-3 F54D5.22 rheb-1 rnf-121 rmh-2 C34E10.10 lgg-1 F39B2.3 F33H2.3 eef-1G thoc-5 tsr-2 B0412.7 K08E7.t1 R04D3.t2 got-1.2 C32D5.14
F22F1.7 W05B2.8 M02F4.t2 ZK816.3 eif-1.A sws-1 T28D9.13 K08E5.7 F28H6.t1 algn-13 F54H12.9 T10B9.11 xbp-1 ZK809.14 rpl-30 F46G11.14 his-68 C26C6.14 ttc-7 rpl-37A F37F2.2 rpl-22 Y43F8C.22 ppm-2 lin-38
unc-85 F27C1.17 M106.6 cebp-1 Y17G9B.5 cox-5A C07A9.9 F52H2.t2 nhr-255 F17A9.4 gtbp-1 21ur-12380 rpl-32 nol-58 C18B12.9 rpl-7A VF15C11L.1 H06I04.8 Y69A2AR.18 nduc-2 sec-61.G tbb-4 K08F4.14 unc-103 sec-61.B
F26E4.14 21ur-12807 snt-2 enpl-1 enu-3.1 T10B5.4 dnj-13 num-1 rps-23 lfor-1 micu-1 pgal-1 acs-19 mcd-1 cyn-3 rps-29 ndab-2 C07A12.19 unc-33 ntl-2.1 wip-1 drh-2 mex-1 C08B11.13 F38E11.9
F38E11.14 F46G11.t2 21ur-11631 ubxn-2 K02B9.6 pcrg-1 F41D9.t3 E01A2.9 W01D2.7 21ur-13979 rpl-15 ZK809.12 rpl-28 Y25C1A.8 F33C8.9 C26E6.15 mdt-6 rnf-1 21ur-11260 copz-1 C14A11.9 C05D2.17 C05D2.16 K11H12.13 W03C9.5
W09D6.t2 gldi-2 tpan-1 Y15E3A.13 rnp-6 hmg-11 F53G12.16 F39B2.14 thoc-7 rpl-38 T20F7.1 F25D1.11 bmy-1 rbm-39 F09A5.11 K08F11.6 rbm-3.1 F28H6.7 hrg-1 W09G3.8 smgl-2 C14B9.10 Y34B4A.15 pqn-59 K07A1.19
T19C3.11 mdf-2 rae-1 B0412.6 rpb-11 F47G6.t1 C07B5.8 npp-3 nol-56 gei-6 usp28 czw-1 F29B9.11 phb-2 cup-14 M02F4.t1 C34C12.8 K07C5.11 ubh-4 C14B9.t2 F08B6.6 spin-4 Y39A1A.28 ppm-1.A rbm-12
F55A11.13 F17C11.15 mcm-2 trap-2 let-504 rpn-5 elb-1 rps-3A mrpl-37 tub-2
